Organism: Mus musculus
Source: miEAA, GO Annotations indirect mature

microRNAs (9):
- mmu-miR-1187
- mmu-miR-3062-5p
- mmu-miR-466a-5p
- mmu-miR-466d-5p
- mmu-miR-466e-5p
- mmu-miR-466i-5p
- mmu-miR-466k
- mmu-miR-466l-5p
- mmu-miR-466p-5p

microRNA set: substance P receptor activity (GO:0016496)
